Organism: Homo sapiens
Source: miEAA, miRPathDB Reactome mature

microRNAs (19):
hsa-miR-6716-5p, hsa-miR-497-5p, hsa-miR-4709-3p, hsa-miR-184, hsa-miR-135a-5p, hsa-miR-146a-5p, hsa-miR-125a-5p, hsa-miR-195-5p, hsa-miR-23b-3p, hsa-miR-146b-5p, hsa-miR-29b-3p, hsa-miR-34a-5p, hsa-miR-15a-5p, hsa-miR-200b-3p, hsa-miR-15b-5p, hsa-miR-892b, hsa-miR-139-5p, hsa-miR-451a, hsa-miR-708-5p

microRNA set: Nucleotide-binding domain leucine rich repeat containing receptor (NLR) signaling pathways
